Organism: Homo sapiens
Source: Human Phenotype Ontology gene annotations

Genes with this phenotype in their diseases (44):
- ALDH3A2 (aldehyde dehydrogenase 3 family member A2): Sjögren-Larsson syndrome (ORPHA:816, very rare)
- ARID1A (AT-rich interaction domain 1A): Coffin-Siris syndrome (ORPHA:1465, frequent)
- ARID1B (AT-rich interaction domain 1B): Coffin-Siris syndrome (ORPHA:1465, frequent)
- ARID2 (AT-rich interaction domain 2): Coffin-Siris syndrome (ORPHA:1465, frequent)
- ATP6V1B2 (ATPase H+ transporting V1 subunit B2): DOORS syndrome (ORPHA:79500, frequent)
- CDKN1C (cyclin dependent kinase inhibitor 1C): Silver-Russell syndrome due to a point mutation (ORPHA:397590, frequent)
- CILK1 (ciliogenesis associated kinase 1): Cranioectodermal dysplasia 6 (OMIM:621337, 1/1)
- CNOT2 (CCR4-NOT transcription complex subunit 2): intellectual developmental disorder with nasal speech, dysmorphic facies, and variable skeletal anomalies (OMIM:618608, 2/4)
- COX4I1 (cytochrome c oxidase subunit 4I1): mitochondrial complex IV deficiency, nuclear type 16 (OMIM:619060, 1/1)
- CUL7 (cullin 7): 3M syndrome 1 (OMIM:273750)
- DOT1L (DOT1 like histone lysine methyltransferase): Nil-Deshwar neurodevelopmental syndrome (OMIM:621265, 1/9)
- DPF2 (double PHD fingers 2): Coffin-Siris syndrome (ORPHA:1465, frequent)
- EIF4A3 (eukaryotic translation initiation factor 4A3): Richieri Costa-Pereira syndrome (ORPHA:3102, frequent); Richieri Costa-Pereira syndrome (OMIM:268305, 23/27)
- FGD1 (FYVE, RhoGEF and PH domain containing 1): Aarskog-Scott syndrome, X-linked (OMIM:305400, 8/11)
- GJA1 (gap junction protein alpha 1): syndactyly type 3 (OMIM:186100)
- GNAS (GNAS complex locus): Pseudopseudohypoparathyroidism (ORPHA:79445, frequent)
- HMGA2 (high mobility group AT-hook 2): Silver-Russell syndrome due to a point mutation (ORPHA:397590, frequent)
- HOXA13 (homeobox A13): hand-foot-genital syndrome (OMIM:140000, 3/3); Guttmacher syndrome (OMIM:176305)
- IGF2 (insulin like growth factor 2): Silver-Russell syndrome due to a point mutation (ORPHA:397590, frequent)
- KDM6A (lysine demethylase 6A): Kabuki syndrome (ORPHA:2322, very frequent); Kabuki syndrome 2 (OMIM:300867, 1/4); Kabuki syndrome 1 (OMIM:147920, 16/16)
- KMT2A (lysine methyltransferase 2A): Wiedemann-Steiner syndrome (OMIM:605130, 2/5)
- KMT2D (lysine methyltransferase 2D): Kabuki syndrome (ORPHA:2322, very frequent); Kabuki syndrome 1 (OMIM:147920, 16/16)
- MASP1 (MBL associated serine protease 1): 3MC syndrome 1 (OMIM:257920)
- MAU2 (MAU2 sister chromatid cohesion factor): Cornelia de Lange syndrome 7 (OMIM:621570, 2/16)
- MEIS2 (Meis homeobox 2): cardiac malformation, cleft lip/palate, microcephaly, and digital anomalies (OMIM:600987)
- OBSL1 (obscurin like cytoskeletal adaptor 1): 3M syndrome 2 (OMIM:612921)
- PIK3C2A (phosphatidylinositol-4-phosphate 3-kinase catalytic subunit type 2 alpha): Oculoskeletodental syndrome (ORPHA:557003, occasional)
- PKDCC (protein kinase domain containing, cytoplasmic): rhizomelic limb shortening with dysmorphic features (OMIM:618821, 1/2)
- PLAG1: Silver-Russell syndrome due to a point mutation (ORPHA:397590, frequent)
- PUF60 (poly(U) binding splicing factor 60): Intellectual disability-cardiac anomalies-short stature-joint laxity syndrome (ORPHA:508498, occasional); 8q24.3 microdeletion syndrome (ORPHA:508488, occasional); 8q24.3 microdeletion syndrome (OMIM:615583)
- RAC1 (Rac family small GTPase 1): Microcephaly-corpus callosum and cerebellar vermis hypoplasia-facial dysmorphism-intellectual disability syndrome (ORPHA:500159, occasional)
- RPL17 (ribosomal protein L17): Diamond-Blackfan anemia 22 (OMIM:621262, 5/10)
- SF3B4 (splicing factor 3b subunit 4): Nager acrofacial dysostosis (OMIM:154400, 1/1)
- SMARCA4 (SWI/SNF related BAF chromatin remodeling complex subunit ATPase 4): Coffin-Siris syndrome (ORPHA:1465, frequent); intellectual disability, autosomal dominant 16 (OMIM:614609, 12/12)
- SMARCB1 (SWI/SNF related BAF chromatin remodeling complex subunit B1): Coffin-Siris syndrome (ORPHA:1465, frequent)
- SMARCC2 (SWI/SNF related BAF chromatin remodeling complex subunit C2): Coffin-Siris syndrome (ORPHA:1465, frequent)
- SMARCD1 (SWI/SNF related BAF chromatin remodeling complex subunit D1): Coffin-Siris syndrome (ORPHA:1465, frequent)
- SMARCE1 (SWI/SNF related BAF chromatin remodeling complex subunit E1): Coffin-Siris syndrome (ORPHA:1465, frequent)
- SMC3 (structural maintenance of chromosomes 3): Cornelia de Lange syndrome 3 (OMIM:610759, 11/15)
- SOX11 (SRY-box transcription factor 11): Coffin-Siris syndrome (ORPHA:1465, frequent)
- SOX4 (SRY-box transcription factor 4): Coffin-Siris syndrome (ORPHA:1465, frequent)
- TBC1D24 (TBC1 domain family member 24): DOORS syndrome (ORPHA:79500, frequent); DOORS syndrome (OMIM:220500, 21/29)
- TBX3 (T-box transcription factor 3): ulnar-mammary syndrome (OMIM:181450, 2/3)
- ZMYM2: neurodevelopmental-craniofacial syndrome with variable renal and cardiac abnormalities (OMIM:619522, 1/19)

Further genes annotated to more specific terms (25):
BMP2, BMPR1B, COL2A1, DVL1, ERF, ERI1, GDF5, GeneID:105259599, GNB2, HNRNPR, HOXD13, KIF15, MYCN, NIN, NOG, PUM1, RAI1, RBBP8, ROR2, RUNX2, SRCAP, TBX5, TFAP2B, WNT5A, ZRSR2

Phenotype: Short 5th finger
Hypoplasia (congenital reduction in size) of the fifth finger, also known as the little finger.
Identifier: HP:0009237
Synonyms: Fifth finger brachydactyly; Hypoplastic phalanges of the little finger; Hypoplastic/small 5th finger; Hypoplastic/small little finger; Short fifth finger; Short fifth fingers
Parent terms: is a Aplasia/Hypoplasia of the 5th finger; is a Short finger
Child terms with annotated genes: Short middle phalanx of the 5th finger (25); Short distal phalanx of the 5th finger (7); Short proximal phalanx of the 5th finger (1)
